positive regulation of fertilization
Caenorhabditis elegans, Gene Ontology annotations

Any process that activates or increases the frequency, rate or extent of fertilization.

Identifier: GO:1905516
Synonyms: positive regulation of syngamy; up regulation of fertilization; up regulation of syngamy; up-regulation of fertilization; up-regulation of syngamy; upregulation of fertilization
Parent terms: is a regulation of fertilization; is a positive regulation of reproductive process
Regulates: positively regulates fertilization
Aspect: biological process
Evidence codes: IGI genetic interaction; IMP mutant phenotype

Genes annotated directly (9):
- atx-2 (Ataxin-2 homolog;Sm domain-containing protein): involved in, IGI with szy-20 PMID:27689799
- laf-1 (ATP-dependent RNA helicase laf-1): involved in, IGI with vbh-1 PMID:19361491; IMP PMID:19361491
- nmad-1 (DNA N6-methyl adenine demethylase): involved in, IMP PMID:31283754
- nsun-1 (26S rRNA (cytosine-C(5))-methyltransferase nsun-1): involved in, IMP PMID:33283887
- oma-1 (CCCH-type zinc finger protein oma-1): involved in, IGI with oma-2 PMID:11702779
- oma-2 (CCCH-type zinc finger protein oma-2): involved in, IGI with oma-1 PMID:11702779
- szy-20 (SUZ domain-containing protein;Suppressor of zyg-1 protein 20): involved in, IGI with UniProtKB:G5ED29 PMID:27689799
- vbh-1 (RNA helicase): involved in, IGI with laf-1 PMID:19361491; IMP PMID:19361491
- zipt-7.1 (Zinc transporter zipt-7.1): involved in, IMP PMID:29879108
